Organism: Homo sapiens
Source: Harmonizome dataset GeneRIF Biological Term Annotations
Set type: biological term
Association: gene-biological term associations from literature-supported statements describing functions of genes
Measurement: association by literature curation

Genes (1967):
A2M A2ML1 AASTH42 ABCA1 ABCA4 ABCB1 ABCB11 ABCB4 ABCC1 ABCC10 ABCC11 ABCC2 ABCC3 ABCC4 ABCC5 ABCG1 ABCG2 ABCG5 ABCG8 ABI3BP ABL1 ABRAXAS1 ACE ACHE ACKR1
ACKR2 ACLY ACO1 ACOX3 ACP1 ACTA1 ACTN3 ACTN4 ACVR1 ADA ADAM12 ADAM15 ADAM28 ADAM9 ADAMTS13 ADAMTS4 ADAMTS5 ADAMTS9 ADCY5 ADCYAP1 ADD1 ADH1B ADH1C ADIPOQ ADIPOR1
ADIPOR2 ADIPQTL3 ADM ADORA1 ADRB1 ADRB2 ADRB3 AFP AGER AGO2 AGR3 AGT AGXT AHSG AICDA AIF1 AIFM1 AIMP1 AIP AIRE AK4 AKAP12 AKR1B1 AKR1B10 AKR1C2
AKR1C3 AKR1C4 AKT1 ALB ALCAM ALDH1A1 ALDH2 ALDH7A1 ALK ALOX12 ALOX15 ALOX5 ALPL ALPP AMACR AMBP AMER1 AMH AMY1A ANGPT1 ANGPT2 ANGPTL3 ANK3 ANKK1 ANKRD26
ANO3 ANTXR2 ANXA3 AOC1 AOC3 APAF1 APBB1 APC APCS APEX1 API5 APLN APLNR APOA1 APOA2 APOA4 APOA5 APOB APOBEC3G APOC3 APOE APOH APOL1 APOM APP
APPL2 APRG1 APTX AQP1 AQP10 AQP3 AQP5 AR ARAF AREG ARHGEF6 ARID1A ARMS2 ARRB1 ARRB2 ARSA AS3MT ASAH1 ASAH2 ASCL1 ASF1A ASNS ASPH ASS1 ASXL1
ATF3 ATM ATOX1 ATP1A1 ATP2A2 ATP2A3 ATP2C1 ATP5F1B ATP7B ATP8B1 ATR ATRX ATXN1 AURKA AURKB AVP AXIN1 AXIN2 AZF1 AZGP1 AZU1 B2M B3GAT1 B3GNT8 BAALC
BACE1 BACH1 BAD BAG1 BAIAP2L1 BAK1 BANK1 BAX BBC3 BCAR1 BCHE BCL2 BCL2L1 BCL2L11 BCR BDH2 BDNF BECN1 BGLAP BGN BHMT BIRC5 BIRC7 BLM BMAL1
BMI1 BMP10 BMP2 BMP4 BMP7 BMPR1A BMPR1B BMPR2 BNIP3 BP33 BRAF BRCA1 BRCA2 BRMS1 BSG BTBD9 BTK BTN2A1 C1QB C1S C3 C4A C4B C4BPA C9orf72
CA14 CA2 CA9 CACNA1A CACNA1F CACNA1H CADM1 CALB1 CALB2 CALCA CALD1 CALM1 CALR CAMP CANX CAPN10 CAPN2 CARD11 CASK CASP1 CASP3 CASP8 CASP9 CAST CAT
CATSPERZ CAV1 CAVIN3 CBL CBLIF CBS CCDC6 CCK CCL16 CCL18 CCL2 CCL27 CCL3 CCL3L1 CCL5 CCN1 CCN2 CCNA1 CCNA2 CCND1 CCND2 CCND3 CCNE1 CCNG1 CCNG2
CCNL1 CCNT1 CCR1 CCR10 CCR5 CCR6 CCR7 CCT5 CD14 CD151 CD163 CD177 CD1A CD1B CD1C CD1D CD200R1 CD24 CD247 CD28 CD34 CD36 CD37 CD38 CD4
CD40 CD40LG CD44 CD46 CD47 CD52 CD55 CD63 CD68 CD7 CD80 CD81 CD82 CD83 CD86 CD9 CD99 CDA CDC27 CDC42 CDC6 CDCP1 CDH1 CDH13 CDK1
CDK2 CDK2AP1 CDK4 CDK9 CDKAL1 CDKN1A CDKN1B CDKN1C CDKN2A CDKN2B CDX2 CEACAM1 CEACAM5 CEBPA CEBPB CELA3B CERS2 CERT1 CETP CFH CFHR1 CFHR3 CFL1 CFLAR CFTR
CGA CGB5 CHAT CHD5 CHEK1 CHEK2 CHGA CHIA CHMP4B CHRNA3 CHRNA7 CHUK CIAPIN1 CIB1 CISH CKMT2 CLCN5 CLDN1 CLDN4 CLIC2 CLPS CLU CNGA3 CNOT3 CNR1
CNR2 COL1A1 COL4A1 COL5A1 COMT CORIN COTL1 CP CPB2 CPD CPE CPOX CR1 CRABP2 CRB2 CRBN CREB1 CREB3L2 CRH CRHR1 CRLF2 CRP CRTAM CRTC1 CRTC2
CRYAB CRYBA1 CSF3 CSK CSNK2A1 CST3 CST6 CTAG1B CTAG2 CTLA4 CTNNA3 CTNNB1 CTNND1 CTPS2 CTSF CTTN CUL3 CX3CL1 CXADR CXCL10 CXCL12 CXCL5 CXCL8 CXCL9 CXCR3
CXCR4 CXCR6 CYBA CYBB CYLD CYP11A1 CYP11B2 CYP17A1 CYP19A1 CYP1A1 CYP1A2 CYP1B1 CYP21A1P CYP21A2 CYP24A1 CYP26A1 CYP27A1 CYP27B1 CYP2A6 CYP2B6 CYP2C19 CYP2C9 CYP2D6 CYP2E1 CYP2R1
CYP2U1 CYP3A4 CYP3A5 CYP4A11 CYP51A1 CYP7B1 CYTH1 DAB2 DAB2IP DACT2 DAG1 DBH DCC DCK DCN DDAH1 DDAH2 DDB2 DDHD2 DEFA1 DEFA3 DEFB1 DEFB4A DES DGUOK
DHDH DHFR DHX30 DIABLO DICER1 DIO2 DKK1 DKK2 DLC1 DMD DNAJA1 DNAJB4 DNASE1 DNLZ DNMT1 DNMT3A DNMT3B DOK1 DOK2 DPP4 DPY19L2 DPYD DRD1 DRD2 DRD4
DRD5 DROSHA DSC1 DSC2 DSC3 DSG3 DTYMK DUSP1 DUX4L1 DYRK1A DYSF E2F1 E2F2 E2F4 E2F7 EBAG9 EDC3 EDNRB EEA1 EEF1A1 EFEMP2 EFNA1 EGF EGFR EGLN1
EGLN3 EGR1 EGR4 EHD2 EHF EIF2AK2 EIF4E2 ELOVL5 EME1 EML4 ENG ENHO ENO2 ENPP3 ENTPD1 EP300 EPAS1 EPB41L3 EPCAM EPGN EPHA2 EPHB1 EPHX1 EPO EPOR
ERAP1 ERAP2 ERBB2 ERBB3 ERBB4 ERCC1 ERCC2 ERCC3 ERCC4 ERCC5 EREG ERG ERN1 ESR1 ESR2 ESRRA ETS1 ETV6 EVA1A EWSR1 EXT1 EYA1 EZH2 EZR F10
F11R F13A1 F13B F2 F2R F2RL2 F2RL3 F3 F5 F7 F8 F9 FAAH FABP4 FABP6 FADS1 FANCA FAP FARS2 FAS FASLG FASN FBN1 FBXO10 FBXO32
FBXW12 FBXW7 FCER2 FCGR2A FCGR2B FCGR3A FCGR3B FCGRT FCHO2 FCN1 FCN2 FCN3 FCRL2 FECH FERMT2 FERMT3 FES FGA FGB FGF1 FGF19 FGF2 FGF23 FGFR2 FGFR3
FGG FHIT FKBP1A FKBP4 FKBP5 FLCN FLG FLT1 FLT3 FLT4 FMO3 FMR1 FN1 FOLH1 FOLR1 FOXA1 FOXA3 FOXD1 FOXM1 FOXO1 FOXO3 FOXO4 FOXP2 FOXP3 FPGS
FPR1 FPR2 FRK FRZB FSHB FSHR FST FSTL3 FTL FTO FURIN FUS FXN FXYD2 G6PC1 G6PD GAA GABARAPL1 GABARAPL2 GABRA3 GABRB2 GAD1 GAD2 GADD45A GAK
GALNT3 GALNT9 GALT GAN GART GAST GATA1 GATA2 GATA3 GBA1 GBA2 GBP2 GBP5 GC GCG GCH1 GCK GCLC GDF1 GDF5 GDNF GDPD5 GFAP GFI1 GGA3
GGCX GGH GGT2P GH1 GHR GHRL GHSR GIP GIT2 GJA1 GJB1 GJB2 GJB6 GJC1 GJD2 GKN1 GLP1R GLRX3 GNAI3 GNB3 GNRHR GP1BA GPBAR1 GPER1 GPLD1
GPR17 GPT GPX1 GPX3 GPX4 GRB2 GREM2 GRIA2 GRIN1 GRIN3A GRK2 GRK5 GRM1 GRM3 GRN GRPEL1 GSK3A GSK3B GSN GSTA1 GSTA3 GSTA4 GSTM1 GSTM3 GSTO1
GSTO2 GSTP1 GSTT1 GYG1 GYS1 GZMB H1-5 H19 H2AX H3-3A H4C16 HACE1 HAMP HAVCR1 HBA1 HBA2 HBB HBD HBEGF HBG1 HBG2 HCRTR1 HDAC1 HDAC2 HDAC3
HDAC7 HDLC3 HECW2 HES1 HFE HGF HHEX HHIP HIF1A HINT2 HIPK2 HK2 HK3 HLA-A HLA-B HLA-C HLA-DQA1 HLA-DQB1 HLA-DRB1 HLA-E HLA-F HLA-G HMGA2 HMGB1 HMOX1
HMOX2 HNF1A HNF4A HNRNPK HOTAIR HOXA4 HOXA9 HOXB13 HOXD3 HP HPR HPSE HRAS HS3ST5 HSD11B1 HSD11B2 HSD17B1 HSD17B2 HSD3B1 HSD3B2 HSP90B1 HSPA1A HSPA4 HSPA6 HSPA9
HSPB1 HSPB8 HSPBP1 HSPD1 HSPE1 HSPG2 HTATIP2 HTR1A HTR1B HTR2A HTRA1 HTRA2 HUWE1 IAPP ICAM1 ICOSLG IDE IDH1 IDH2 IDO1 IER3IP1 IFI27 IFIH1 IFNA1 IFNAR1
IFNAR2 IFNB1 IFNG IFNL3 IGES IGF1 IGF1R IGF2 IGF2BP3 IGF2R IGFALS IGFBP1 IGFBP2 IGFBP3 IGFBP4 IGFBP6 IGFBP7 IGH IGSF1 IKBKB IKBKG IKZF1 IKZF3 IL10 IL12A
IL12B IL13 IL13RA2 IL15 IL17A IL18 IL1A IL1B IL1R1 IL1RN IL2 IL21 IL23A IL23R IL27 IL27RA IL2RA IL3RA IL4 IL4R IL5 IL6 IL6R IL6ST IL7
IL7R ILF3 IMPDH2 ING1 ING3 ING4 INHA INHBA INHBB INPPL1 INS INSL3 INSR IPO7 IQGAP2 IRAK1 IREB2 IRF1 IRF7 IRS1 ISL1 ITGA1 ITGA2 ITGA2B ITGA3
ITGA4 ITGA5 ITGA6 ITGA9 ITGAL ITGAM ITGAV ITGAX ITGB1 ITGB1BP2 ITGB2 ITGB3 ITGB4 ITGB5 ITGB8 ITLN1 ITM2B JADE1 JAG1 JAK2 JAK3 JUN JUNB JUND JUP
KAT2B KAT8 KCNA2 KCNA3 KCNA5 KCNH2 KCNJ11 KCNN1 KCNN2 KCNN3 KCNQ1 KCTD8 KDM1A KDM2B KDR KIF14 KIF6 KIR2DL3 KIR3DS1 KISS1 KIT KITLG KL KLF2 KLF3
KLF4 KLF5 KLF6 KLHL3 KLK11 KLK2 KLK3 KLK5 KLRC1 KLRD1 KLRK1 KPNA2 KRAS KRT18 KRT19 KRT20 KRT7 KRT8 KYAT1 L1CAM L3MBTL1 LACRT LAMP1 LAPTM4B LATS2
LBP LCAT LCK LCN2 LCT LDB1 LDLR LDLRAP1 LEP LEPQTL1 LEPR LGALS1 LGALS13 LGALS2 LGALS9 LGI1 LGR4 LHCGR LHX3 LIF LIFR LIN28B LIPC LIPG LIPH
LMAN1 LMBR1L LMNA LMO4 LMTK2 LMTK3 LPA LPL LRP1 LRP1B LRP5 LRP6 LRP8 LRPAP1 LRRK1 LRRK2 LTA LTB4R LTF MACC1 MACROH2A1 MAD2L1 MAGEA1 MAGT1 MAML2
MAOA MAOB MAP1LC3A MAP1LC3B MAP2 MAP2K4 MAP2K7 MAP3K4 MAP3K5 MAPK1 MAPK3 MAPK8 MAPRE2 MAPT MARCKSL1 MARVELD2 MASP1 MASP2 MAVS MBL2 MC1R MC4R MCL1 MCM10 MCM2
MCM5 MCM7 MCPH1 MDC1 MDK MDM2 MECP2 MED1 MEIS1 MEN1 MEST MET MFN2 MGAT5 MGLL MGMT MICA MICB MIF MIR1-1 MIR1-2 MIR100 MIR101-1 MIR105-1 MIR106A
MIR106B MIR10A MIR1181 MIR124-1 MIR124-3 MIR1258 MIR125B1 MIR126 MIR128-1 MIR129-1 MIR130A MIR133B MIR142 MIR143 MIR144 MIR145 MIR146A MIR146B MIR148A MIR150 MIR155 MIR15A MIR17 MIR183 MIR185
MIR196A1 MIR196B MIR199A1 MIR200A MIR200B MIR200C MIR203A MIR205 MIR206 MIR20A MIR20B MIR21 MIR212 MIR214 MIR221 MIR222 MIR224 MIR24-1 MIR27A MIR29A MIR30E MIR31 MIR320A MIR320D1 MIR335
MIR34A MIR34B MIR363 MIR374A MIR375 MIR429 MIR433 MIR497 MIR503 MIR625 MIR656 MIR708 MIR9-1 MIR92A1 MIR93 MIR99A MIR99B MIRLET7G MIRLET7I MITF MKI67 MLH1 MLH3 MLKL MLXIPL
MME MMP1 MMP14 MMP2 MMP3 MMP8 MMP9 MN1 MOB1A MPO MR1 MS4A1 MSH2 MSH3 MSLN MSMB MSR1 MSTN MT-ND4 MT-ND5 MT1A MT2A MTA1 MTHFD1 MTHFR
MTNR1B MTOR MTRR MTSS1 MTTP MUC1 MUC16 MUC2 MUC3A MUC4 MUC5AC MUTYH MVK MX1 MYB MYBL2 MYC MYCN MYD88 MYH9 MYL9 MYLK MYO5C MYOC NACA
NACC1 NAMPT NAPRT NAPSA NAT2 NBN NCAM1 NCF1 NCOA4 NCOR1 NCR1 NCR2 NCR3 NDC80 NDFIP1 NDRG1 NDRG2 NDUFA13 NDUFS1 NECTIN1 NEDD4L NEK2 NEK6 NEU2 NEWENTRY
NF1 NFATC2 NFE2L2 NFKB1 NFKBIA NGF NGFR NHERF1 NKIRAS1 NKX2-8 NLRP3 NME1 NNMT NOD1 NOD2 NODAL NOS2 NOS3 NOTCH1 NOX1 NOX4 NOXA1 NPC1 NPHP1 NPHS2
NPM1 NPPA NPPB NPR1 NPTX2 NPY NQO1 NQO2 NR1H2 NR1H3 NR1H4 NR1I2 NR2E1 NR2F1 NR3C1 NR3C2 NR4A1 NR4A3 NR5A1 NRAS NRF1 NRG1 NRIP1 NRP2 NSD2
NTN1 NTRK1 NTRK3 NUCB2 NUCLEOLIN NUMA1 NUP160 NUPR1 NXF2 OAZ2 OCA2 OCLN ODC1 OGG1 OLR1 OPRK1 ORAI1 ORC2 OSBPL10 OTP OXT P2RX1 P2RX2 P2RY1 P2RY12
PAH PALB2 PANX1 PAPPA PARK7 PARN PARP1 PAX2 PAX5 PAX6 PBK PCLAF PCNA PCSK1 PCSK9 PCYOX1 PDCD4 PDCD5 PDCD6IP PDE3B PDE5A PDE7B PDE8B PDGFRA PDGFRB
PDHA1 PDIA2 PDIA3 PDPN PDSS1 PDYN PEA15 PEBP1 PECAM1 PEPD PER2 PER3 PF4 PFKFB3 PFN1 PGF PGK1 PGM1 PGR PHB1 PHGDH PHLDA2 PHLDA3 PHLPP2 PI3
PIGK PIK3CA PIK3CG PIK3R1 PIM1 PIN1 PINK1 PIP4K2B PITX2 PKLR PKM PKNOX1 PLA2G2A PLA2G4A PLA2G5 PLA2G7 PLAAT4 PLAG1 PLAT PLAU PLAUR PLCZ1 PLD2 PLG PLTP
PLVAP PMAIP1 PMCH PMP22 PMS1 PNLIP PNLIPRP1 PNPLA2 POLA1 POLB POLD4 POLH POLL POLR2A POMC PON1 PON2 PON3 POPDC1 POU2F1 POU5F1 PPARD PPARG PPARGC1A PPM1A
PPP1R13L PPP1R15A PPP1R9B PPP2R1A PPP5C PPY PRAME PRB3 PRDM1 PRDX3 PRF1 PRKAA2 PRKACA PRKACG PRKAG3 PRKAR1A PRKCA PRKCZ PRKDC PRKG1 PRKN PRLR PRNP PROC PROCR
PROM1 PROS1 PROX1 PROZ PRPF31 PRPH2 PRR13 PRSS2 PSEN1 PSIP1 PSMA3 PSMB1 PSMB7 PSMB8 PSMB9 PSORS1C2 PTAFR PTCH1 PTEN PTGDR PTGDR2 PTGDS PTGS1 PTGS2 PTH
PTHLH PTK2 PTK6 PTN PTPN1 PTPN11 PTPN13 PTPN6 PTPRC PTPRD PTTG1 PTX3 PUM2 PVT1 PYCARD PYY QSOX1 RAB27B RAB5A RABL6 RAC1 RAC2 RACK1 RAD51 RAD51C
RAF1 RALA RALB RARB RARG RARRES2 RASSF1 RASSF3 RB1 RBBP8 RBL2 RBP4 RCHY1 RECK REL RELA RELB RELN REN RET RETN RETREG1 RFXANK RGS2 RGS3
RGS5 RHCE RHD RHO RHOA RHOC RHOH RIGI RMRP RNASE1 RNASE2 RNF146 ROBO1 ROCK1 ROS1 RPA1 RPS14 RPS29 RRM1 RRM2 RUNX1 RUNX1T1 RUNX2 RUNX3 RXFP1
RXRA S100A1 S100A12 S100A6 S100A7 S100A8 S100A9 S100B S100PBP SAA1 SAE1 SAFB SAFB2 SAG SAMHD1 SBDS SCARB1 SCARB2 SCD SCGB1D2 SCGB2A1 SCGB2A2 SCN4A SCN5A SCN9A
SCNN1A SCNN1B SCRN1 SDC1 SDHB SEL1L SELENBP1 SELENOP SELL SELP SELPLG SEMA3A SEMA3B SEMA3E SEMG1 SEMG2 SENP5 SERPINA1 SERPINA12 SERPINA6 SERPINB2 SERPINB3 SERPINB5 SERPINC1 SERPINE1
SERPINF1 SERPINF2 SERTAD1 SESN1 SETBP1 SF3B1 SFN SFRP1 SFRP5 SFTPA1 SFTPD SGK1 SGK3 SGTA SH2B3 SH2D2A SH3PXD2A SHBG SHC1 SHF SHH SHMT1 SIAH2 SIGMAR1 SIM1
SIRPA SIRT1 SIRT2 SIRT4 SIVA1 SKP2 SLC10A1 SLC11A1 SLC12A1 SLC16A1 SLC18A2 SLC19A1 SLC1A1 SLC1A6 SLC22A1 SLC22A12 SLC22A2 SLC22A6 SLC23A1 SLC23A2 SLC24A5 SLC26A6 SLC28A1 SLC29A1 SLC29A2
SLC29A3 SLC29A4 SLC2A1 SLC2A3 SLC2A4 SLC2A9 SLC30A3 SLC30A9 SLC34A1 SLC38A1 SLC38A8 SLC39A1 SLC40A1 SLC44A2 SLC45A3 SLC47A1 SLC4A1 SLC5A5 SLC67A1 SLC67A1-AS SLC6A1 SLC6A15 SLC6A17 SLC6A2 SLC6A3
SLC6A4 SLCO1B1 SLCO1B3 SLCO2B1 SLIT2 SLPI SLX4 SMAD2 SMAD3 SMAD4 SMARCA2 SMARCB1 SMARCC1 SMC1A SMO SMPD1 SMUG1 SMYD3 SNAI1 SNAI2 SNAP25 SNCA SNCG SOAT1 SOCS1
SOD1 SOD2 SOD3 SOHLH2 SOST SOX17 SOX2 SOX9 SP1 SPARC SPHK2 SPI1 SPINT1 SPINT2 SPN SPP1 SPRY2 SQSTM1 SRC SRD5A1 SRD5A2 SREBF2 SRF SRI SSTR1
SSTR2 SSTR3 SSTR4 SSTR5 ST14 STAG2 STARD10 STAT1 STAT3 STAT5A STIL STIM1 STIP1 STK11 STK4 STMN1 STRBP STX4 SUMO4 SUOX SUZ12 SYK SYP TAC1 TAC3
TACR3 TACSTD2 TAL2 TAP1 TAP2 TARBP2 TARDBP TAS1R2 TAS2R50 TBX21 TBX4 TBXAS1 TCF21 TCF3 TCF7L2 TCL1A TCN2 TERC TERF1 TERF2 TERT TES TET2 TF TFAP2B
TFF1 TFPI TFPI2 TFR2 TG TGFB1 TGFB2 TGFB3 TGFBR2 TGFBR3 TGM3 TGM5 TGS1 TH THBD THBS1 THEM4 THOP1 THPO TIAM1 TIMP1 TIMP2 TIMP3 TIMP4 TIRAP
TLN1 TLR10 TLR2 TLR3 TLR4 TLR5 TLR9 TM2D1 TMEM106B TMPRSS15 TMSB10 TMSB4X TNC TNF TNFAIP1 TNFAIP3 TNFRSF10B TNFRSF10C TNFRSF11A TNFRSF11B TNFRSF13C TNFRSF14 TNFRSF18 TNFRSF1A TNFRSF1B
TNFRSF6B TNFRSF8 TNFRSF9 TNFSF10 TNFSF11 TNFSF12 TNFSF13 TNFSF13B TNFSF14 TNFSF15 TNKS TNKS2 TNNI1 TNNI3 TNNT2 TOP1 TOP2A TOP2B TOR1A TOX3 TP53 TP53BP1 TP53I11 TP63 TP73
TPI1 TPM1 TPM3 TPM4 TPMT TPO TPP1 TRA TRIB1 TRIB2 TRIM13 TRIM63 TRPC4 TRPM6 TRPV1 TRPV6 TSC1 TSC2 TSG101 TSHB TSLP TSPY1 TTF1 TTN TTR
TUBA8 TUBB3 TWIST1 TXN TXN2 TXNIP TXNRD1 TYMS TYRO3 U2AF1 UBA2 UBB UBE2D2 UBE2D3 UBQLN1 UBTD2 UCHL1 UCN UCP1 UCP2 UCP3 UGT1A1 UGT1A7 UGT2B17 UGT2B28
UHRF1 UHRF2 ULK2 UNC5B USP1 USP11 VAMP8 VASP VCAM1 VDAC2 VDR VEGFA VEGFB VEGFC VEGFD VHL VIM VIP VKORC1 VKORC1L1 VLDLR VNN1 VRK2 VSNL1 VTCN1
VTN VWF WARS1 WAS WASL WFS1 WIF1 WIPF1 WNK4 WNT1 WNT10B WNT2 WNT3A WNT5A WSB1 WT1 WWOX XAF1 XBP1 XDH XIAP XPA XPC XRCC1 XRCC3
XRCC5 YAP1 YKT6 ZAP70 ZBTB16 ZBTB17 ZBTB7A ZDHHC17 ZEB1 ZEB2 ZFHX3 ZFP57 ZFX ZHX1 ZHX2 ZNF423 ZYX

Gene set: low
